# positive regulation of cardiac muscle hypertrophy (GO:0010613)

Organism: Mus musculus
Source: miEAA, GO Annotations mature

microRNAs (4):
- mmu-miR-21a-5p
- mmu-miR-199a-5p
- mmu-miR-155-5p
- mmu-miR-214-3p
